# Morphine

Organism: Mus musculus
Source: miEAA, SM2miR mature

microRNAs (3):
mmu-miR-20a-5p, mmu-miR-331-3p, mmu-miR-365-3p
